# Srebf1 (sterol regulatory element binding transcription factor 1)

Organism: Mus musculus
Source: ChIP-Atlas target genes
Method: ChIP-seq peaks within 5 kb of the transcription start site, averaged over public experiments; at most 1,000 genes are listed

Genes ranked by mean peak score (1000):
Tcstv3, Cldn34d, Brox, Aida, Kpna1, Pgk1, Tmem125, Srebf1, Il31ra, Asmt, Pdp2, Srebf2, Pank3, Sspn, Fdps, Cyp51, Hmgcs1, Utp14b, Acsl3, Lactb2, Dpysl2, Polr3g, Mblac2, Edrf1, Lss,
Oasl1, Ifrd1, Fasn, Sc5d, Taar7a, Taar6, Tmem97, Mlh1, Epm2aip1, Ldlr, Hif1a, Insig1, Selenok, Idh1, Pikfyve, Asah1, Mthfr, Clcn6, Stx4a, Phb1, AW549877, Tex53, Cyb5b, Sh3bp5, Sorbs1,
Hdgf, Tkt, H2-K1, Klf6, B4galt7, Arhgap31, Cyth1, Slc68a1, Tfg, Stard4, Men1, Pip4p1, Nkiras2, Fblim1, Ushbp1, Babam1, Nampt, Arhgap45, Brd1, Nub1, Atg9b, Abcb8, Abhd6, Wdfy4, Frmd4b,
Sel1l, Mr1, Ankzf1, Ikbke, Slc2a9, Gale, Fads1, Cd300lf, Camk1, D8Ertd738e, Urah, Nup54, Sfi1, Slc15a3, Pcyt2, Mvk, Mmab, Ndst1, Npc2, Isca2, Ubc, Casp8, Idi1, Pik3r1, Slc26a11,
Sgsh, Dnmt1, Jak3, Sh3gl1, Chaf1a, Psmc4, Arpc1b, Ggt7, Acss2, Npas4, Ucp2, Htr2a, Fdft1, Pacc1, Jtb, Rsrp1, Hspa4, Msmo1, Leng8, P3r3urf, Unc13a, Parvb, Atp1a3, Nup107, Abhd12,
Clcn7, Echdc1, Slc72a1, Rps29, Traf7, Pira1, Mtmr3, Lrp8, Hsd17b7, Scd2, Cd300ld3, Pirb, Ropn1l, Ms4a7, Tmem135, Pex16, Large2, Pira2, Necap1, Hinfp, Rps6ka5, P2ry6, Ddx56, Scpep1, Ttll1,
Lbr, Nabp1, Lilrb4b, Gm4832, Tmem229b, Zbtb22, Tapbp, Frmd6, Sde2, Max, Zfp983, Stxbp5, Dapk3, Atxn2l, Dmwd, Lacc1, Ccdc122, Tmem41b, Elmo2, H2bc24, H2bc23, H2ac24, H2ac23, Clec4d, Slc35f6,
Pira6, Slc17a5, Eef2, Zfp420, Csnk1g2, H4c18, Prxl2a, Dhcr7, Dot1l, Mtcl2, Tmco4, Tomt, Slco2b1, Rmi2, Lamtor1, Gtse1, Tecr, Rab5b, Atf4, Csnk1a1, Adcy7, Tmem229a, Chmp5, Bag1, Acsl4,
Marchf1, Ppia, H2-Ea, Ilf3, Mefv, Hmgcr, Pira7, Pira4, Pira11, Gm14548, H4c17, Gstt2, H2-Q8, H2-Q6, Gas7, Adipor2, Spns1, Neurl3, Rasip1, Mef2c, Pcmtd1, Dnpep, Clpx, Trf, Dbi,
3110009E18Rik, Slc25a1, Iba57, Ms4a6b, Scd1, Lilrb4a, Ankrd52, Mindy2, Arfgap2, Wdr89, Gdf15, H2-Q10, Ctdp1, Clec4a1, 2610524H06Rik, Hcar2, H3c13, H2bc18, Ulbp3, Coq10a, Neil1, Card11, Phf23, Utp3, Dmxl1,
Ap3d1, Bbc3, Dynlt2b, Dtnbp1, Tbc1d2, Mpp7, Pwwp3a, Snx8, Gm32856, 6330409D20Rik, Tulp2, H2-Q4, Vat1, Dhdh, Agfg2, Tekt3, Ubap1, Rbfa, Lims1, Slc39a13, Klf2, Plek, Mknk2, Tnfaip2, Mtch2,
H2-Q9, H2-Q7, Herc2, P2ry13, Phlpp1, Nudt2, Kif24, Sil1, Slc20a1, Xpnpep1, Elovl6, Cd244a, Kif3c, Crebrf, Syne3, Nemf, Rnd2, Atp13a2, Ncor2, Fos, Bbs5, Dvl2, Tifab, Kmt2e, Dusp13,
Tiparp, Adipor1, Lima1, Ptpn12, Lonp1, Catsperd, Tuba8, Dnaaf2, Apoc2l, Apoc4, Aldh9a1, Smim3, Mbnl1, Colgalt1, Tbk1, Pgd, Fads2, Klhl25, Abcc2, Hat1, Ddx23, Ttc33, Tlcd1, Rars1, Ap1g1,
Sidt2, Fam227b, Dtwd1, Vmp1, Nktr, Mrs2, Azin1, Map3k12, Ccdc54, E2f2, Chid1, Vkorc1l1, Pak4, Rfc2, Lrriq3, Fpgt, Sbf2, Nr1d1, Abcc1, Fcgr3, Ciao2a, Map9, Furin, Nlrp1b, Tm4sf19,
Tacstd2, Pcyt1a, Apobec1, H2-T24, C5ar2, Commd4, Afg2a, Prtn3, Plppr3, Nudt6, Nudt13, Klri1, Acly, Fth1, Osbpl3, Trcg1, Sqle, Mycl, Sesn1, Paqr7, Fermt3, Ctsz, Slc46a3, Pik3c2a, Sub1,
St7, Foxk2, H3c15, H3c14, H2ac19, H2ac18, Laptm5, Soat2, Ino80, H2bc4, H2ac6, Fkbp4, Slc37a3, Clec4n, Zfp628, Mia2, Atp2b1, Synj2, Ctsk, Srsf2, Mfsd11, Ccdc50, Ergic3, 6430550D23Rik, Scarb1,
Nek8, Acadm, Stk32c, Septin9, Or4e2, Gda, Clec4a2, Dnajc7, Rasa3, Wfdc18, Wfdc17, Rasgrp3, Cib2, Atosa, Tnfaip1, Ift20, Ier3, Flot1, Thrap3, Usf2, Nox1, Mfsd6, Lamtor4, Etnk1, Yars1,
S100pbp, Sirpb1b, C5ar1, Ptgir, Me2, Asgr2, Sf3b5, Neurl1a, Fam110a, Cmklr1, Atp8b4, Meig1, Eogt, Ccl3, Klk1b11, Washc4, Tecpr2, Cinp, 2010315B03Rik, Rnase4, Ang, Rhog, Acp6, Cstb, Pcsk9,
Fyco1, Tifa, Spg11, Trim29, Rffl, Avpi1, Mims2, Crnkl1, Cfap61, Slc45a4, Dnajc16, Casp9, Abcd4, Gcgr, Marchf10, Gm20939, E230025N22Rik, Cst7, Nudt18, Hnrnpul1, Mapk6, Sgk1, Eri1, Runx1, Ppp1r9b,
Adss1, Uts2b, Unc93b1, Cystm1, Wdfy3, Tbcc, Nfe2, Tmem192, Mfsd12, Gng3, Bscl2, Cpt1a, Tmcc2, Dhrs3, Rbm25, Reep5, Dhcr24, Plekhf2, Il18rap, Pip4k2b, Msr1, Spef1l, Sdha, Fam89b, Ehbp1l1,
Cltc, Ccdc127, Fcgr4, Get1, Vps35l, Rab12, Or9a4, Btbd19, Slc6a16, Cd37, Akt2, Pnpla8, Cep63, Anapc13, Trmt2a, Ranbp1, Abca9, AB124611, Lpin1, Clec2e, Mad2l1, Cipc, Znhit1, Plod3, Rsph3a,
Celf2, Atp23, Pea15a, Sema4d, Hpgds, Mcm3, Fcgr1, Crybg3, Rragc, Csf2rb, Sh2b1, Edem1, Aldh1l1, Tmco6, Rpl3, Camk1d, Odc1, Dnajb5, Nfe2l1, Stmp1, Zfp384, Irgc, Ifit3b, Bmf, Psen2,
Zfp775, Rgl1, Arpc5, Echs1, Spag9, Mnt, Jpt1, Dcaf1, Trpv4, Shisa5, Tmem219, Mtmr14, Ctsc, Hint3, Tmem14c, Il7r, Usp1, Trex1, Heatr5b, Gpatch11, Eif2s1, Atp6v1d, Selenop, Dclre1c, Tmem37,
Gas2l3, Tti2, Zfp367, Tbcel, Prmt5, Stk40, Smpdl3b, C1s2, Fkbp3, Fancm, Slc17a8, Clec4b1, Il18, Det1, Bco2, Scart1, Dennd1a, Sdc4, Camk2d, Gpnmb, Tasp1, Hacd4, Rnf166, H2bc21, H2ac21,
H2ac20, Ctu2, Cyba, Anxa4, Slc25a31, Ifitm6, Bri3, Sirpb1a, Pnrc2, Ifi207, St6galnac6, Kbtbd7, Nlrp3, Tarbp2, Sptbn4, Blvrb, Eri3, Slc25a37, Coq9, Ciapin1, Sbno2, Tmem50b, Smc4, Ift80, Ms4a6d,
Mid1ip1, Coro2a, Arhgap9, Slc66a3, Gramd1b, Clk3, Prcc, Nop53, Alg9, Chd3, Cdkn2b, Tomm6, Gm17455, Map1lc3a, Rpl22, Ndufv1, Nadk, Zfp36, Pkn1, Slc2a5, Rpl28, Tgfb1, Tecpr1, Tnfsfm13, Tnfsf12,
St6gal1, Cd276, Zfp54, Scrt2, Washc1, Stab1, Il21r, Duxf4, Dux, Trir, Get3, Prr5, Itgam, C130050O18Rik, 6430548M08Rik, Ifit3, Ctdsp1, Picalm, Hspa1l, Hspa1a, Eif5a, Pik3cg, Arrdc2, Ppp1r3b, Csk,
1700008O03Rik, Ccl24, Mvd, Xpo7, Mettl25, Derl1, Ccdc59, Sys1, Dbp, Pan2, Gtf2f1, Elovl1, Dtx2, Vmn1r2, Ppm1l, Gm5544, Pld4, Trim47, Ppp2r5a, Sema6b, Ciart, Atp6v0a1, Vcl, P2ry14, Tmem106a,
Taf12, Scrib, Mrpl40, Hira, Rhoq, Clec2d, Cyb5r3, Commd6, Cfap126, Calhm6, Ubxn1, Zfp119b, Ctbp2, Etv3, Asl, S100a3, Dync1i2, Snx15, Zmym6, Mydgf, Mamstr, Fbxo3, 4931422A03Rik, Tfec, Ttc1,
Pdlim5, Tnni2, Prss56, Grb2, Alox12, Smad2, Plekhg3, Kank2, Eeig2, Ccm2, Slc9a5, Fhod1, Dgkz, Slc22a16, Nus1, Slc11a1, Nabp2, Trim34a, Or51r1, Ms4a6c, Slc35e2, Arhgap21, Slc38a7, Il4ra, Gng2,
Gm51573, Vat1l, Rpl10a, Pes1, Ell, Cd3d, Snrpa, BC024978, Mib1, Gfus, Paox, Nxpe5, Krr1, Klhl26, Fbxl3, Ubald2, Ebi3, Hgs, Arl16, Slc31a1, Pex14, Fkbp15, Dffa, Tmem268, Mtrex,
Dhx29, Gpx4, Rhobtb1, A930033H14Rik, Tubb4a, Timcc, Vps39, Trp53inp1, Pram1, Lrpprc, Crcp, Tmem150b, Ssbp3, Rilpl2, Il23a, Sugp2, Armc6, Capzb, Stil, S100a10, Hspbp1, Evi2a, Evi2, Stt3a, Trappc14,
Arnt, Igfbp4, Rsph3b, Psma6, Dab2, Klf11, Cd300ld, Ccdc180, Garin5a, Emc10, Dst, Cyth4, Elk4, Armc3, Dus1l, Atp5po, Tcp1, Atp6v1g1, Gsap, Tlr4, Siglecf, Atg2a, Apoc2, Polr1b, Rrm2b,
C3ar1, Lclat1, Dusp18, Camkk2, 4921536K21Rik, Cog7, Cndp2, Elmo1, Cdk5rap3, Erlin2, Sft2d1, Adgb, Tom1, N4bp2l2, Il6ra, Eaf2, Wipf1, Ncapg2, Srrm2, Mybph, Lpin2, Taf1, Dyrk3, Shoc2, Bbip1,
Rab9, Ftl1, Etv6, Ehd1, Arhgap12, Gvin1, Gvin2, Cyrib, Wdr88, Ptrhd1, Irag2, Knl1, Cenpo, Cd27, Slc3a2, Donson, Gnai2, Dmpk, Clec10a, Wdr27, Trem2, Clec12a, 1600012H06Rik, Pgs1, Themis2,
Slc36a3, Prorsd1, Cln5, Syne1, Dyrk1a, Ap3s2, Zfp541, Stat6, Nmt1, Esyt2, Tpp2, Prkag2, Lyrm4, Fars2, Dhx40, Napa, Papss1, Txnrd1, Sh3pxd2b, Dgkd, Clba1, AI987944, Cenpa, Ppcdc, Pgrmc2,
Tmcc3, Cd300c, Pltp, Rgs2, Dcbld2, Tubg1, Stxbp1, Retreg3, Gpr146, Bank1, Nt5c2, Uchl5, Ro60, Klhl12, Nedd4, Gpatch2l, Als2, Rab7b, Oxr1, Dock10, C1qb, Arsg, Kcnj16, Hlcs, Ccdc107,
Gpn3, Fam216a, Zmym2, Fam98a, Cd28, Nedd8, Gmpr2, Mbd5, F9, Elovl5, Tfip11, Hcfc2, Stambp, Pdia6, Ocstamp, Fgd4, Slc60a2a, Tomm40l, Ch25h, Cd180, Casc3, Apoa2, Mybpc3, Hmox1, Ift70a2,
Ift70a1, Tgfbr2, Cebpd, Rraga, Pigg, Fbxw5, Drg1, C8g, Saa4, Pafah2, Nek11, Gins2, Emp1, Aste1, Ttll5, Stx1b, Rnh1, Erg28, Cd300a, Klf3, Ube2m, Chmp2a, Ccl2, Opn3, Mettl26,
Chml, Ttc32, Mtfr2, C1qc, Vma12, Poldip2, Kri1, Cdkn2d, Klhl3, Togaram2, Ankrd13d, Natd1, Gsg1, Egr1, Ccdc61, Osbpl8, N4bp1, Mmp14, Ifi204, Cyb5r1, Stard9, Rsad2, Zfp617, Psap, Ppme1
